# acetate metabolic process

Organism: Sus scrofa
Source: Gene Ontology annotations
Aspect: biological process
Evidence codes: IEA electronic annotation

The chemical reactions and pathways involving acetate, the anion of acetic acid.

Genes annotated directly (1):
- ASPA (aspartoacylase): involved in, IEA

Identifier: GO:0006083
Synonyms: acetate metabolism
Parent terms: is a monocarboxylic acid metabolic process
